GO term: protein-RNA complex assembly
Species: Drosophila melanogaster
Database: Gene Ontology annotations
Description: The aggregation, arrangement and bonding together of proteins and RNA molecules to form a ribonucleoprotein complex.
Identifier: GO:0022618
Synonyms: ribonucleoprotein complex assembly; RNA-protein complex assembly; RNP complex assembly
Parent terms: is a protein-containing complex assembly; is a protein-RNA complex organization; part of ribonucleoprotein complex biogenesis
Child terms with annotated genes: ribosomal large subunit assembly (22); ribosomal small subunit assembly (22); spliceosomal complex assembly (40); mRNA branch site recognition (7); generation of catalytic spliceosome for first transesterification step (2); generation of catalytic spliceosome for second transesterification step (2); formation of quadruple SL/U4/U5/U6 snRNP (13); spliceosomal snRNP assembly (36); spliceosome conformational change to release U4 (or U4atac) and U1 (or U11) (1); spliceosomal conformational changes to generate catalytic conformation (5); small nucleolar ribonucleoprotein complex assembly (7); formation of translation preinitiation complex (5); formation of cytoplasmic translation initiation complex (18); mRNA splice site recognition (20); small-subunit processome assembly (6); RISC complex assembly (11); assembly of large subunit precursor of preribosome (1); cytoplasmic U snRNP body assembly (2)
Aspect: biological process
Evidence codes: IDA direct assay; IEA electronic annotation; IMP mutant phenotype; IPI physical interaction; ISS sequence or structural similarity

Genes annotated directly (7):
- Taf11 (TBP-associated factor 11): involved in, IPI with r2d2, AGO2 (has input RISC-loading complex) PMID:26257286
- CG10055 (uncharacterized protein): involved in, ISS
- Gem2 (Gemin 2): involved in, IDA PMID:18621711
- lncRNA:mimi (mimi): involved in, IMP PMID:36170367
- Gem3 (Gemin 3): involved in, IMP PMID:18923150
- Smn (survival motor neuron): involved in, IMP PMID:18923150
- wmd (wing morphogenesis defect): involved in, IEA

Further genes annotated to more specific terms (156):
snRNP-U1-C, snRNA:U5:35D, eIF3a, eIF3f1, eIF3d1, Prp18, snRNA:U5:14B, Dcr-1, RpS28a, eIF3f2, Hsc70-4, Prp31, Brr2, Nsun2, U2af50, snRNA:U4:25F, loqs, CG13126, RpS28-like, CG41562, crn, su(w[a]), CG13390, snRNA:U1:21D, eIF3l,
CG12325, CG3294, eIF3g2, RpS14b, eIF5, CG10628, pont, armi, eIF2gamma, RpS28b, CG13185, SmE, eIF3c, mEFTu1, Sf3a2, snRNA:U2:38ABa, CG5116, csul, CG1785, CG8435, Gem4b, tra2, CG8565, snRNA:U2:38ABb, CG11583,
Nufip, RpLP0-like, AGO1, snRNA:U6:96Ac, CG9166, Glos, snRNA:U2:34ABa, Mrm2, Sf3b1, CG40813, snRNA:U12, RpS14a, Dcr-2, beg, CG17141, icln, Non3, eIF3h, Cyp40, snRNA:U2:14B, snRNA:U2:34ABc, sta, Srpk79D, CG12320, snRNA:U1:82Eb,
snRNA:U2:34ABb, Prp6, CG10993, eIF2D, l(2)10685, eIF3d2, snRNA:U4atac, CG14100, eIF3j, CG9107, LS2, Hsp83, snRNA:U6:96Aa, CG1463, eIF3i, CG6674, Cmtr1, CG7488, snRNA:U6atac, snRNA:U5:23D, Dbp21E2, CG9667, snRNA:U6:96Ab, CG7564, snRNA:U11,
eIF3e, snRNA:U5:38ABb, SRPK, bru1, bru2, Gem4c, eIF3k, CG32706, rig, mIF2, RpL5, snRNA:U5:34A, r2d2, Secp43, CG32708, eIF1, Usp39, CG14683, ND-ACP, eIF2beta, eIF3g1, CG3862, SmD3, snRNA:U1:95Cc, CG15916,
CG6999, snRNA:U1:95Ca, mTerf3, CG10914, CG8204, bru3, CG3198, snRNA:U4:38AB, fand, Slu7, SmD2, barc, AGO2, snRNA:U5:38ABa, rept, SmD1, eIF3b, CG7102, holn1, eIF5B, CG15390, hfp, snRNA:U4:39B, snRNA:U5:63BC, eIF3m,
snRNA:U1:95Cb, CG10341, eIF6, CG17768, Prp39, mtTFB1
